GTF2IRD2B
Homo sapiens, miEAA, miRTarBase mature

microRNAs (34):
hsa-miR-106a-5p hsa-miR-106b-5p hsa-miR-17-5p hsa-miR-186-3p hsa-miR-20a-5p hsa-miR-20b-5p hsa-miR-26b-5p hsa-miR-302a-3p hsa-miR-302b-3p hsa-miR-302c-3p hsa-miR-302d-3p hsa-miR-302e hsa-miR-372-3p hsa-miR-373-3p hsa-miR-4700-3p hsa-miR-4731-5p hsa-miR-505-5p hsa-miR-5089-5p hsa-miR-512-3p hsa-miR-519d-3p hsa-miR-520a-3p hsa-miR-520b-3p hsa-miR-520c-3p hsa-miR-520d-3p hsa-miR-520e-3p
hsa-miR-520g-3p hsa-miR-520h hsa-miR-526b-3p hsa-miR-5589-5p hsa-miR-619-5p hsa-miR-6504-3p hsa-miR-6506-5p hsa-miR-7151-3p hsa-miR-93-5p
